small RNA 2'-O-ribose methyltransferase activity
Caenorhabditis elegans, Gene Ontology annotations

Catalysis of the transfer of a methyl group from S-adenosyl-L-methionine to the oxygen atom of a nucleoside residue in a small RNA molecule. Reaction: S-adenosyl-L-methionine + small RNA = S-adenosyl-L-homocysteine + small RNA containing a 3'-terminal 2'-O-methylnucleotide.

Identifier: GO:0090486
Synonyms: small RNA 2'-O-methyltransferase; small RNA 2'-O-methyltransferase activity
Parent terms: is a RNA 2'-O-methyltransferase activity
Aspect: molecular function
Evidence codes: IDA direct assay; IEA electronic annotation

Genes annotated directly (1):
- henn-1 (Small RNA 2'-O-methyltransferase): enables, IDA PMID:22536158; IDA PMID:22548001; IDA PMID:22829772; IEA
